GO term: regulation of neural crest cell differentiation
Species: Danio rerio
Database: Gene Ontology annotations
Description: Any process that modulates the frequency, rate or extent of neural crest cell differentiation.
Identifier: GO:1905292
Parent terms: is a regulation of stem cell differentiation
Regulates: regulates neural crest cell differentiation
Child terms with annotated genes: regulation of neural crest cell fate specification (1)
Aspect: biological process
Evidence codes: IMP mutant phenotype

Genes annotated directly (2):
- cygb1 (cytoglobin 1): acts upstream of or within, IMP PMID:33358912
- rnf2 (ring finger protein 2): acts upstream of or within, IMP PMID:36117635
